Organism: Escherichia coli K-12 MG1655
Source: iModulonDB, dataset modulome
Method: independent component analysis of an RNA expression compendium
Expression variance explained: 0.15%

Member genes:
- asr (b1597): acid shock protein
- ydgD (b1598): putative serine protease YdgD [Amino acid transport and metabolism]
- spy (b1743): ATP-independent periplasmic chaperone [Cell motility]

iModulon: Acid Shock RNA iModulon
Function: Very low pH-responsive acid shock polypeptide
Category: Acid Stress
